Organism: Homo sapiens
Source: Human Phenotype Ontology gene annotations

Genes with this phenotype in their diseases (25):
- ATP7A (ATPase copper transporting alpha): Menkes disease (ORPHA:565, occasional)
- BMPR1B (bone morphogenetic protein receptor type 1B): Acromesomelic dysplasia, Grebe type (ORPHA:2098, very frequent); Fibular aplasia-complex brachydactyly syndrome (ORPHA:2639, very frequent); acromesomelic dysplasia 3 (OMIM:609441, 1/1)
- CHSY1 (chondroitin sulfate synthase 1): Temtamy preaxial brachydactyly syndrome (ORPHA:363417, occasional); temtamy preaxial brachydactyly syndrome (OMIM:605282)
- DHRS3 (dehydrogenase/reductase 3): craniosynostosis-scoliosis syndrome (OMIM:621499, 1/1)
- FGFR3 (fibroblast growth factor receptor 3): Muenke syndrome (ORPHA:53271, frequent)
- FLNA (filamin A): Otopalatodigital syndrome type 2 (ORPHA:90652, occasional)
- FLNB (filamin B): spondylocarpotarsal synostosis syndrome (OMIM:272460); Spondylocarpotarsal synostosis (ORPHA:3275, frequent)
- GDF5 (growth differentiation factor 5): Acromesomelic dysplasia, Grebe type (ORPHA:2098, very frequent); Proximal symphalangism (ORPHA:3250, very frequent); Fibular aplasia-complex brachydactyly syndrome (ORPHA:2639, very frequent); 2 more
- GDF6 (growth differentiation factor 6): multiple synostoses syndrome 4 (OMIM:617898)
- GLI3 (GLI family zinc finger 3): Isolated tibial hemimelia (ORPHA:93322, occasional)
- HOXA13 (homeobox A13): hand-foot-genital syndrome (OMIM:140000, 1/1)
- LMBR1 (limb development membrane protein 1): Laurin-Sandrow syndrome (ORPHA:2378, very frequent)
- MAP3K7 (mitogen-activated protein kinase kinase kinase 7): cardiospondylocarpofacial syndrome (OMIM:157800, 3/4)
- MKKS (MKKS centrosomal shuttling protein): McKusick-Kaufman syndrome (ORPHA:2473, occasional)
- MYH3 (myosin heavy chain 3): contractures, pterygia, and variable skeletal fusions syndrome 1B (OMIM:618469, 6/8); contractures, pterygia, and spondylocarpotarsal fusion syndrome 1A (OMIM:178110); Sheldon-Hall syndrome (ORPHA:1147, frequent); 1 more
- NALCN (sodium leak channel, non-selective): Sheldon-Hall syndrome (ORPHA:1147, frequent)
- NOG (noggin): Proximal symphalangism (ORPHA:3250, very frequent); tarsal-carpal coalition syndrome (OMIM:186570, frequent); brachydactyly type B2 (OMIM:611377, frequent); 3 more
- OFD1 (OFD1 centriole and centriolar satellite protein): Orofaciodigital syndrome type 1 (ORPHA:2750, occasional)
- POR (cytochrome p450 oxidoreductase): Antley-Bixler syndrome with genital anomalies and disordered steroidogenesis (OMIM:201750); Congenital adrenal hyperplasia due to cytochrome P450 oxidoreductase deficiency (ORPHA:95699, very rare)
- RNU12 (RNA, U12 small nuclear): Craniosynostosis-anal anomalies-porokeratosis syndrome (ORPHA:85199, very frequent)
- SMOC1 (SPARC related modular calcium binding 1): Microphthalmia with limb anomalies (ORPHA:1106, frequent)
- TBX4 (T-box transcription factor 4): coxopodopatellar syndrome (OMIM:147891)
- TNNI2 (troponin I2, fast skeletal type): Sheldon-Hall syndrome (ORPHA:1147, frequent)
- TNNT3 (troponin T3, fast skeletal type): Sheldon-Hall syndrome (ORPHA:1147, frequent)
- TPM2 (tropomyosin 2): Sheldon-Hall syndrome (ORPHA:1147, frequent)

Further genes annotated to more specific terms (2):
FGFR1, FGFR2

Phenotype: Tarsal synostosis
Synostosis (bony fusion) involving one or more bones of the tarsus (calcaneus, talus, cuboid, navicular, cuneiiform bones).
Identifier: HP:0008368
Synonyms: Fused ankle bones; Synostosis involving tarsal bones; Synostosis of tarsal bones; Tarsal bone fusion; Tarsal bone synostosis; Tarsal fusion
Parent terms: is a Abnormality of the tarsal bones; is a Synostosis involving bones of the feet; is a Synostosis of carpals/tarsals
Child terms with annotated genes: Talocalcaneal synostosis (1); Partial fusion of tarsals (1); Calcaneonavicular fusion (2); Tarsometatarsal synostosis (1)
